Myoclonic spasms
Homo sapiens, DisGeNET, all sources

UMLS: C3806442
Class: Finding

Score 0.1 to 0.3 (10):
ACO2, GNAS, MOCS1, MOCS2, MT-ATP6, STX16, ST3GAL5, TXN2, POLR3H, BRAT1
